Organism: Homo sapiens
Source: Harmonizome dataset Achilles Cell Line Gene Essentiality Profiles
Set type: cell line
Association: gene-cell line associations by sensitivity of cell line to gene knockdown
Measurement: relative cell proliferation

Increased fitness (95):
NODAL, PROKR2, GPR183, SLC71A2, SLC26A2, SMS, SNTB2, UBA2, PPFIA1, PPIL4, DSCAML1, CHRNA1, SMARCC1, SAFB, VPS13B, GPR143, TAF11, B3GNT2, WNT10B, ADAM21, RAPSN, ACR, RAB15, LIMK2, USP10,
ZNF568, RAB3A, MGAT4C, LPAR1, VPS28, DCLRE1B, IL31RA, REPIN1, DPF2, HSD17B2, OR7C2, PEG3, CACNA1I, IRF6, PPP3CA, GAL, TMPRSS13, CCL8, PIK3CA, EED, UQCRC1, REEP6, HIBCH, HERC1, ZNF728,
ZNF254, RNF144A, GAB1, TFB1M, BCL7A, ZNF217, RIPK1, TRIM24, DDX4, CLNS1A, CLCA3P, ZNF138, BST1, RSAD1, ZNF595, ZNF479, KLK4, IDH3B, CCL26, GIPR, ZNF805, NKIRAS2, TUBA3C, CCDC12, ECI2,
PHF1, RNF148, RAB17, COX6A1, OXSR1, CPB1, MGP, CELA2A, LIPM, FGD1, OR1S2, SDHD, IFNA2, YWHAZ, SMPDL3A, ST13, ZNF692, SUMO2, EVPL, ARID3A

Decreased fitness (127):
- ZP2 (zona pellucida glycoprotein 2)
- NAT8B (N-acetyltransferase 8B (putative, gene/pseudogene))
- HBG1 (hemoglobin subunit gamma 1)
- COTL1 (coactosin like F-actin binding protein 1)
- GH1 (growth hormone 1)
- SORCS3 (sortilin related VPS10 domain containing receptor 3)
- EPRS1 (glutamyl-prolyl-tRNA synthetase 1)
- CIB2 (calcium and integrin binding family member 2)
- ANXA3 (annexin A3)
- ATP5F1D (ATP synthase F1 subunit delta)
- RBM19 (RNA binding motif protein 19)
- EGR2 (early growth response 2)
- MED30 (mediator complex subunit 30)
- FGF8 (fibroblast growth factor 8)
- SFSWAP (splicing factor SWAP)
- CHD8 (chromodomain helicase DNA binding protein 8)
- RPS12 (ribosomal protein S12)
- EMSY (EMSY transcriptional repressor, BRCA2 interacting)
- ZCCHC9 (zinc finger CCHC-type containing 9)
- MRPS16 (mitochondrial ribosomal protein S16)
- HMGB1 (high mobility group box 1)
- ING2 (inhibitor of growth family member 2)
- ZNF135 (zinc finger protein 135)
- ZNF200 (zinc finger protein 200)
- ANK2 (ankyrin 2)
- SH3TC1 (SH3 domain and tetratricopeptide repeats 1)
- PLSCR4 (phospholipid scramblase 4)
- MTREX (Mtr4 exosome RNA helicase)
- KCNA1 (potassium voltage-gated channel subfamily A member 1)
- WDR18 (WD repeat domain 18)
- LUC7L2 (LUC7 like 2, pre-mRNA splicing factor)
- RNF213 (ring finger protein 213)
- TMPO (thymopoietin)
- RHCE (Rh blood group CcEe antigens)
- FOSL2 (FOS like 2, AP-1 transcription factor subunit)
- SNRNP27 (small nuclear ribonucleoprotein U4/U6.U5 subunit 27)
- TAS2R45 (taste 2 receptor member 45)
- ZNF440 (zinc finger protein 440)
- RNF168 (ring finger protein 168)
- TBC1D8B (TBC1 domain family member 8B)
- ABCA7 (ATP binding cassette subfamily A member 7)
- ARAP1 (ArfGAP with RhoGAP domain, ankyrin repeat and PH domain 1)
- MED28 (mediator complex subunit 28)
- ZNF497 (zinc finger protein 497)
- PLXNA4 (plexin A4)
- SLITRK4 (SLIT and NTRK like family member 4)
- POC1A (POC1 centriolar protein A)
- TM9SF3 (transmembrane 9 superfamily member 3)
- OPA3 (outer mitochondrial membrane lipid metabolism regulator OPA3)
- DCX (doublecortin)
- NDUFA8 (NADH:ubiquinone oxidoreductase subunit A8)
- DUS1L (dihydrouridine synthase 1 like)
- AAK1 (AP2 associated kinase 1)
- CRELD1 (CRELD disulfide isomerase 1)
- NUP155 (nucleoporin 155)
- CALCR (calcitonin receptor)
- RARRES1 (retinoic acid receptor responder 1)
- SLC16A9 (solute carrier family 16 member 9)
- RABIF (RAB interacting factor)
- KLK12 (kallikrein related peptidase 12)
- AGAP2 (ArfGAP with GTPase domain, ankyrin repeat and PH domain 2)
- KRTAP23-1 (keratin associated protein 23-1)
- AIPL1 (AIP like 1 HSP90 co-chaperone)
- HES4 (hes family bHLH transcription factor 4)
- GAPDH (glyceraldehyde-3-phosphate dehydrogenase)
- CNOT4 (CCR4-NOT transcription complex subunit 4)
- GPR65 (G protein-coupled receptor 65)
- LOC390877 (adenylate kinase isoenzyme 1-like)
- PCCA (propionyl-CoA carboxylase subunit alpha)
- NUMB (NUMB endocytic adaptor protein)
- SULF1 (sulfatase 1)
- NAPG (NSF attachment protein gamma)
- ELMO3 (engulfment and cell motility 3)
- H3C10 (H3 clustered histone 10)
- ANTXR2 (ANTXR cell adhesion molecule 2)
- RPAP1 (RNA polymerase II associated protein 1)
- SDHC (succinate dehydrogenase complex subunit C)
- CUL9 (cullin 9)
- SLA2 (Src like adaptor 2)
- ZNF37A (zinc finger protein 37A)
- POM121C (POM121 transmembrane nucleoporin C)
- H1-8 (H1.8 linker histone)
- ADGRE2 (adhesion G protein-coupled receptor E2)
- ACTL6A (actin like 6A)
- STS (steroid sulfatase)
- COPA (coat protein complex I subunit alpha)
- GRM8 (glutamate metabotropic receptor 8)
- OSR2 (odd-skipped related transciption factor 2)
- TRAF3 (TNF receptor associated factor 3)
- ANKRD49 (ankyrin repeat domain 49)
- LILRA4 (leukocyte immunoglobulin like receptor A4)
- SPRED2 (sprouty related EVH1 domain containing 2)
- LOC256374
- EIF2B4 (eukaryotic translation initiation factor 2B subunit delta)
- UBE2A (ubiquitin conjugating enzyme E2 A)
- HTR1D (5-hydroxytryptamine receptor 1D)
- NUP153 (nucleoporin 153)
- EDN1 (endothelin 1)
- FBXW7 (F-box and WD repeat domain containing 7)
- ST7 (suppression of tumorigenicity 7)
- SLC25A15 (solute carrier family 25 member 15)
- DNAJA3 (DnaJ heat shock protein family (Hsp40) member A3)
- HUNK (hormonally up-regulated Neu-associated kinase)
- KIF20A (kinesin family member 20A)
- COL13A1 (collagen type XIII alpha 1 chain)
- CENPN (centromere protein N)
- RAB31 (RAB31, member RAS oncogene family)
- PTDSS2 (phosphatidylserine synthase 2)
- RAX2 (retina and anterior neural fold homeobox 2)
- F11R (F11 receptor)
- TSLP (thymic stromal lymphopoietin)
- ABCB5 (ATP binding cassette subfamily B member 5)
- TPM3 (tropomyosin 3)
- SLC6A18 (solute carrier family 6 member 18)
- EPHA4 (EPH receptor A4)
- RUVBL1 (RuvB like AAA ATPase 1)
- PRPF3 (pre-mRNA processing factor 3)
- CDH7 (cadherin 7)
- SRY (sex determining region Y)
- ZNF275 (zinc finger protein 275)
- PRPSAP1 (phosphoribosyl pyrophosphate synthetase associated protein 1)
- BCORL1 (BCL6 corepressor like 1)
- GPR151 (G protein-coupled receptor 151)
- RBP5 (retinol binding protein 5)
- SYT4 (synaptotagmin 4)
- NSF (N-ethylmaleimide sensitive factor, vesicle fusing ATPase)
- LGR6 (leucine rich repeat containing G protein-coupled receptor 6)

Gene set: OVCAR4
